Organism: Homo sapiens
Source: Harmonizome dataset MiRTarBase microRNA Targets
Set type: microRNA
Association: target gene-microRNA associations from low-throughput or high-throughput microRNA targeting studies
Measurement: association by data aggregation

Genes (196):
AAMP, ABCC10, ABCF1, ABHD17C, ABRAXAS2, AKAP12, API5, ARFGAP2, ARHGAP21, ARHGAP32, ARHGDIA, ARHGEF5, ARK2N, ASNS, AUH, BAG4, BCL11B, BRPF1, BTAF1, BTRC, C5orf24, CAPNS1, CCNB1, CCND1, CCT3,
CEPT1, CNOT6, COMMD8, CR1, CS, CSNK2A1, CTDSPL, CYB5D2, DAP, DGAT1, DMWD, DOCK1, DTYMK, EGR1, EIF4A3, ELAC2, ERC1, ERG28, EZR, FAM110B, FAT2, FEN1, FKBPL, FNTB, FOXK2,
FOXN2, FOXO1, GAS1, GATA6, GCC1, GLO1, GLUL, GNL3, GSPT1, GSR, GUCD1, HARS1, HCFC1, HINT1, HIPK2, HLA-A, HNRNPL, HNRNPM, HOXA5, HSP90AA1, HSPA1B, HYOU1, IDH2, IGF1R, INSIG1,
ITGA5, ITGA8, ITGB1, ITPKB, IZUMO2, KAT2A, KIF2A, KIF5C, KLHL23, KLHL24, KNTC1, LAPTM4B, LARP1, LARS1, LENG8, LYPLA1, MARF1, MASTL, MCM4, MINDY3, MRTFA, MSH2, MTF2, MTUS1, MYBBP1A,
MYCBP2, MYO10, NAA30, NEO1, NHSL2, NIPBL, NOTCH2, NUB1, NUFIP2, OPN3, OTUD4, P4HB, PDCD4, PDCD6, PDE8A, PEAK1, PHF14, PLEKHM1, PLOD2, POGLUT3, POLH, PPP3R1, PPP4R3A, PPRC1, PREB,
PRMT2IP, PSEN1, PSMD13, PTP4A2, PTPN11, PTPN9, RAB5B, RACK1, RALGDS, RBM34, RC3H2, RCN2, RDH11, REV3L, RIF1, RNF41, RPAP2, RPL23, RPLP0, RTN4, SENP1, SERTAD2, SERTAD4, SFSWAP, SH3D19,
SHISA2, SLC2A3, SLC31A1, SLC5A3, SNRPD3, SRSF10, SRSF2, ST13, STIP1, STK33, STK40, THOC2, TIMELESS, TMEM108, TMEM245, TNRC18, TNRC6B, TPRG1L, TRAF4, TRIM28, TRIM37, TRIT1, TRO, TSR1, TTF2,
TUBB1, TUT1, TWNK, TXNIP, UBE2Z, UBP1, UBXN7, UCHL3, UQCRC1, USP19, USP22, USP8, VCF1, WASH3P, WDR53, WNK1, ZBTB34, ZC3H18, ZC3H4, ZFAT, ZFHX4

Gene list: hsa-miR-183-5p
Link: http://mirtarbase.mbc.nctu.edu.tw/php/detail.php?mirtid=MIRT006540
